Phenotype: resistance to 2-deoxyglucose
Species: Schizosaccharomyces pombe
Database: PomBase single-locus phenotype annotations
Description: An increased chemical resistance phenotype observed in the vegetative growth phase of the life cycle in which cells grow in the presence of a higher concentration of 2-deoxyglucose than normal.
Identifier: FYPO:0000064
Synonyms: resistance to 2-deoxyglucose during vegetative growth; resistance to 2-DOG; resistant to 2-deoxy-D-glucose; resistant to 2-DOG
Parent terms: is a increased resistance to chemical during vegetative growth

Genes whose perturbation gives this phenotype (16):
- adn3 (transcription factor Adn3): adn3delta (deletion, cell growth assay) PMID:27481777
- iec1 (Ino80 complex subunit Iec1): iec1delta (deletion, cell growth assay) PMID:27481777
- moe1 (translation initiation factor eIF3d): moe1delta (deletion, cell growth assay) PMID:27481777
- odr1 (haloacid dehalogenase-like hydrolase): odr1+ (wild_type, Overexpression, cell growth assay) PMID:27481777; odr1+ (wild_type, Overexpression, microscopy) PMID:29319508
- pas1 (cyclin Pas1): pas1delta (deletion, cell growth assay) PMID:27481777; pas1delta (deletion, microscopy) PMID:29319508
- pho7 (transcription factor Pho1): pho7delta (deletion, cell growth assay) PMID:27481777; pho7delta (deletion, cell growth assay) PMID:36779416; pho7delta (deletion, microscopy) PMID:29319508
- plc1 (phosphoinositide phospholipase C Plc1): plc1delta (deletion, cell growth assay) PMID:27481777
- rxt3 (Clr6 and Rpd3L histone deacetylase complex LCCL domain subunit Rxt3): rxt3delta (deletion, cell growth assay) PMID:27481777
- scr1 (DNA-binding transcription repressor, glucose sensing, Scr1): scr1::ura4+ (disruption, Null, cell growth assay) PMID:9535817
- snf22 (SWI/SNF ATP-dependent chromatin remodeler Snf22): snf22delta (deletion, cell growth assay) PMID:18622392
- snf5 (SWI/SNF complex subunit Snf5): snf5delta (deletion, cell growth assay) PMID:18622392; snf5delta (deletion, cell growth assay) PMID:27481777; snf5delta (deletion, microscopy) PMID:29319508
- sol1 (SWI/SNF complex subunit Sol1): sol1delta (deletion, cell growth assay) PMID:18622392
- trk2 (plasma membrane potassium ion transmembrane transporter Trk2): trk2delta (deletion, cell growth assay) PMID:27481777
- vps38 (phophatidylinositol 3-kinase complex subunit Vps38): vps38delta (deletion, cell growth assay) PMID:27481777
- ypa1 (type 2A protein phosphatase regulator): ypa1delta (deletion, cell growth assay) PMID:27481777; ypa1delta (deletion, microscopy) PMID:29319508
- ysp2 (peptidase family M17 cytoplasmic leucyl aminopeptidase yspII (LAP yspII)): ysp2+ (wild_type, Overexpression, cell growth assay) PMID:27481777
